Organism: Mus musculus
Source: MSigDB 2026.2.Mm, Mammalian Phenotype Ontology

Members (85):
- Adra1a (adrenergic receptor, alpha 1a)
- Elmod1 (ELMO/CED-12 domain containing 1)
- Mecp2 (methyl CpG binding protein 2)
- Cap2 (cyclase associated actin cytoskeleton regulatory protein 2)
- Prkag2 (protein kinase, AMP-activated, gamma 2 non-catalytic subunit)
- Cox6b1 (cytochrome c oxidase, subunit 6B1)
- Decr2 (2-4-dienoyl-Coenzyme A reductase 2, peroxisomal)
- Nfic (nuclear factor I/C)
- Ighmbp2 (immunoglobulin mu DNA binding protein 2)
- Vax1 (ventral anterior homeobox 1)
- Gpc2 (glypican 2 cerebroglycan)
- Fitm2 (fat storage-inducing transmembrane protein 2)
- Paox (polyamine oxidase (exo-N4-amino))
- Tbx5 (T-box 5)
- Hells (helicase, lymphoid specific)
- Hcn1 (hyperpolarization activated cyclic nucleotide gated potassium channel 1)
- Galk2 (galactokinase 2)
- Dnajc21 (DnaJ heat shock protein family (Hsp40) member C21)
- Ppp2r2b (protein phosphatase 2, regulatory subunit B, beta)
- Calca (calcitonin/calcitonin-related polypeptide, alpha)
- Entpd1 (ectonucleoside triphosphate diphosphohydrolase 1)
- Lsm1 (LSM1 homolog, mRNA degradation associated)
- Cotl1 (coactosin like F-actin binding protein 1)
- Chst5 (carbohydrate sulfotransferase 5)
- Hdac1 (histone deacetylase 1)
- Ap4e1 (adaptor-related protein complex AP-4, epsilon 1)
- Gatm (glycine amidinotransferase (L-arginine:glycine amidinotransferase))
- Slc29a1 (solute carrier family 29 (nucleoside transporters), member 1)
- Tmtc3 (transmembrane and tetratricopeptide repeat containing 3)
- Pigo (phosphatidylinositol glycan anchor biosynthesis, class O)
- Gad2 (glutamic acid decarboxylase 2)
- Cacna1d (calcium channel, voltage-dependent, L type, alpha 1D subunit)
- Egln3 (egl-9 family hypoxia-inducible factor 3)
- Rxfp2 (relaxin/insulin-like family peptide receptor 2)
- Ndufa8 (NADH:ubiquinone oxidoreductase subunit A8)
- Alpl (alkaline phosphatase, liver/bone/kidney)
- Gbp2 (guanylate binding protein 2)
- Stk36 (serine/threonine kinase 36)
- Psph (phosphoserine phosphatase)
- Ywhaz (tyrosine 3-monooxygenase/tryptophan 5-monooxygenase activation protein, zeta polypeptide)
- Pcyox1l (prenylcysteine oxidase 1 like)
- Atn1 (atrophin 1)
- Drc7 (dynein regulatory complex subunit 7)
- Tbx3 (T-box 3)
- Calhm6 (calcium homeostasis modulator family member 6)
- Hipk3 (homeodomain interacting protein kinase 3)
- Calm1 (calmodulin 1)
- Pla2g5 (phospholipase A2, group V)
- Syn3 (synapsin III)
- Nfe2l2 (nuclear factor, erythroid derived 2, like 2)
- Sirt1 (sirtuin 1)
- Acy1 (aminoacylase 1)
- Scarb1 (scavenger receptor class B, member 1)
- Cyp19a1 (cytochrome P450, family 19, subfamily a, polypeptide 1)
- Vnn3 (vanin 3)
- Klk10 (kallikrein related-peptidase 10)
- Atp6v1d (ATPase, H+ transporting, lysosomal V1 subunit D)
- Enpp1 (ectonucleotide pyrophosphatase/phosphodiesterase 1)
- Cog7 (component of oligomeric golgi complex 7)
- Impact (impact, RWD domain protein)
- Casq2 (calsequestrin 2)
- Scarb2 (scavenger receptor class B, member 2)
- Avpi1 (arginine vasopressin-induced 1)
- Nhlh1 (nescient helix loop helix 1)
- Pou2af3 (POU class 2 homeobox associating factor 3)
- Lama4 (laminin, alpha 4)
- Parp2 (poly (ADP-ribose) polymerase family, member 2)
- Rptor (regulatory associated protein of MTOR, complex 1)
- Bicdl1 (BICD family like cargo adaptor 1)
- Chd2 (chromodomain helicase DNA binding protein 2)
- Fam53b (family with sequence similarity 53, member B)
- Bach1 (BTB and CNC homology 1, basic leucine zipper transcription factor 1)
- Foxj3 (forkhead box J3)
- Ank2 (ankyrin 2, brain)
- Ucp1 (uncoupling protein 1 (mitochondrial, proton carrier))
- Akap10 (A kinase anchor protein 10)
- Poc5 (POC5 centriolar protein)
- Prkar1a (protein kinase, cAMP dependent regulatory, type I, alpha)
- Btnl4 (butyrophilin-like 4)
- Idua (iduronidase, alpha-L)
- Srsf11 (serine and arginine-rich splicing factor 11)
- Orai1 (ORAI calcium release-activated calcium modulator 1)
- Slc47a1 (solute carrier family 47, member 1)
- Tlr13 (toll-like receptor 13)
- Smo (smoothened, frizzled class receptor)

Gene list: MP_ABNORMAL_SINUS_ARRHYTHMIA
any anomaly in the normal phenomenon of mild acceleration and slowing of the heart rate that occurs during the respiratory cycle
Exact source: MP:0004122
